Organism: Drosophila melanogaster
Source: FlyEnrichr library GO Biological Process GeneRIF
Set type: genes linked to the term through PubMed papers that mention both

Genes (15):
- Alk (Anaplastic lymphoma kinase)
- aop (anterior open)
- ave (aveugle)
- baz (bazooka)
- Brd (Bearded)
- cnk (connector enhancer of ksr)
- dpp (decapentaplegic)
- fog (folded gastrulation)
- neur (neuralized)
- opa (odd paired)
- Pngl (PNGase-like)
- pnt (pointed)
- Rab35 (Rab35)
- sna (snail)
- T48 (Transcript 48)

Gene set: mesoderm formation (GO:0001707)
